Organism: Homo sapiens
Source: ChEA3, Enrichr query co-occurrence library
Content: the 300 genes that most often appear with the factor in gene lists submitted for enrichment analysis

Co-occurring genes (295):
EGR1, NCOA3, HOOK2, BHLHE40, FOS, ZNF579, JUN, DDIT4, SMIM29, ZNF524, JUNB, PKN1, LRIG1, DDOST, DHRS3, MRPL41, CDKN1A, ID1, FOSB, VSIG2, ITM2C, ZNF787, MKNK2, FEM1C, BCL6,
GDF15, PRNP, HSPB1, SGK1, BTG2, DUSP6, SPATA2L, JUND, DNPEP, OSER1, HAGHL, KLF4, MLF2, CEBPD, AURKB, TNFRSF14, NAPSA, IRF1, TENT5C, NR4A1, ATF3, PXDN, GADD45B, ID3, ZNF628,
IRF7, ZNF205, EFNA2, PIGU, TINAGL1, SERTAD1, GADD45A, ZNF580, SOCS3, HHAT, GC, GATD3, MRTFA, MELTF, RELB, GNPDA1, PIM3, BBC3, PRKCSH, SPHK2, ISOC2, FIZ1, HYAL1, NR4A2, CTU1,
KLF2, KCTD11, NEURL1, DDR2, BICRA, MRPS12, CCDC85B, MZF1, EPN1, ETF1, E4F1, METRN, DUSP12, PLPPR3, COLEC11, FZD9, LDLR, MYC, ISG15, NAT14, SLC7A5, CITED2, CELSR1, DUSP5, ZNF444,
PIGQ, ARID5B, DAPK3, SREBF1, SOX4, RASD1, CEBPA, NFIX, MAFF, ZNF768, IER5, ARMC5, IFIT2, DEPP1, TRAF4, IRF2BP1, ATF5, ZFPM1, MVD, HECA, ZFP36, YJU2B, PDLIM7, ZNF358, TP53INP1,
SERPINB8, EGR2, SQSTM1, PTP4A3, PPP1R15A, TM7SF2, ADAMTSL4, RGS2, CD151, CSTB, KLF6, ABCB1, ZNF414, INF2, TXNIP, TOMM40, LRFN3, ASPSCR1, NFKBIA, CCN2, ARID3A, FSCN1, NR2F6, MED16, HMG20B,
NR1D1, FASN, SBK1, TRMT61A, FAM110A, INAFM1, IRS2, HMOX1, NCLN, H1-2, IRF9, LONP1, BMAL1, IER2, ENO3, SPSB3, TP53I3, PMEPA1, PFKFB3, AGRN, FOSL2, RHOB, LMO2, FGFR3, MIDN,
GADD45G, ZNF219, GPSM1, MIB2, PPP1R12C, SIRT6, TNK2, HES4, LFNG, PDK4, NOSIP, SMTN, NDRG1, ARSA, TMEM141, PPDPF, SOX18, SIX5, ADM, ABHD8, SESN1, PIAS4, PHLDA1, PGAP3, HEXD,
ZFP36L2, ULK1, CHD6, MICALL2, ZNF467, EML2, MT2A, PRDM1, ZFP36L1, NEURL1B, CEBPB, DGKQ, TSSC4, FOXO3, ZNF692, ECI1, POLR2D, TFAP4, BRAT1, ATAD3A, STMN3, FBF1, KLF13, DOHH, HBEGF,
ESRRA, EHD1, RARA, HOOK1, TRAF3, NOL6, PIK3IP1, TNFRSF12A, KDM6B, TRIB3, TNRC18, MXD4, CIC, ZBTB7A, ID2, FBXO32, ZBTB20, HMGA1, AVPI1, CENPB, POLR1G, ARRDC2, CSRNP1, TIGD5, IER3,
EFNA1, CCN1, DHX8, EGLN2, CEP131, SMAD7, TEDC1, JARID2, AGPAT2, PLK3, BLVRB, JOSD2, STX4, NDUFS7, PLEC, SOX8, YPEL5, ZNF786, CTDSP2, E2F2, ZBTB7B, NRARP, IER5L, PGF, KLF10,
FAAP20, OSGIN1, CITED4, SESN2, MAP3K6, DUSP4, EDN1, NFKBIZ, RHBDL1, FANCA, TPGS1, PDPK1, KLF16, ARID5A, SCAND1, MAFB, ERRFI1, CXCL10, LTBP4, SERPINH1

Transcription factor: ZNF784 (zinc finger protein 784)
